MP_ABNORMAL_MALE_REPRODUCTIVE_SYSTEM_MORPHOLOGY
Mus musculus, MSigDB 2026.2.Mm, Mammalian Phenotype Ontology

any structural anomaly of the organs associated with producing offspring in the sex that produces spermatozoa

Exact source: MP:0001145

Members (1388):
1700028K03Rik, 1700052I22Rik, 1700102P08Rik, 2510002D24Rik, 2700097O09Rik, 4833420G17Rik, 4930447C04Rik, 4930590J08Rik, AB124611, Abca1, Abca13, Abce1, Abhd5, Abi2, Abo, Acox1, Acp3, Acsbg1, Acss3, Actl7b, Acvr1b, Acvr2a, Adad2, Adam26a, Adam7,
Adamts12, Adamts15, Adamts16, Adamts2, Adamtsl2, Adarb2, Adgb, Adgrg1, Adgrg2, Adgrv1, Adh6a, Adipor2, Adm2, Adra1b, Adra2a, Adrm1, Aff4, Agbl5, Ago4, Agpat2, Agpat3, Agpat5, Agps, Agtpbp1, Ahr,
Aimp1, Ak4, Ak7, Akap12, Akap9, Akt1, Alad, Alk, Alkbh1, Alkbh5, Alms1, Amelx, Amh, Amhr2, Amph, Angpt2, Ankrd31, Anxa1, Anxa13, Aoc1l1, Ap4e1, Apaf1, Apbb1ip, Apc, Apex1,
Aplnr, Apobec1, Apom, Aqp1, Aqp8, Ar, Arb2a, Arfip1, Arhgap28, Arhgdia, Arid5b, Arl16, Arl4a, Arsa, Arvcf, Arx, Asah1, Asb1, Asb17, Asb4, Ash1l, Asmt, Aspm, Asz1, Atat1,
Ate1, Atf2, Atf4, Atf7ip2, Atg14, Atl3, Atm, Atn1, Atp1b1, Atp2a2, Atp2b1, Atp2c2, Atp6v0d1, Atp8b1, Atr, Atxn2, Axdnd1, B4galnt1, B4galt1, Bad, Bag5, Baiap2, Bambi, Bard1, Bax,
Baz1a, Baz2a, Bckdha, Bcl2l1, Bcl2l2, Bco2, Bcorl1, Bcs1l, Bdkrb2, Bend2, Bhlha15, Blk, Bloc1s5, Bmal1, Bmi1, Bmp3, Bmp4, Bmp5, Bmp8a, Bmp8b, Bmpr1b, Bmyc, Bnc1, Boll, Bpifa2,
Brca1, Brca2, Brd4, Brd7, Brd9, Brdt, Brip1, Brme1, Brwd1, Bscl2, Bsg, Btbd17, Btbd18, Btbd7, Btbd8, Bub1, Bud31, C1qtnf12, C9orf72, Cacna1g, Cacna2d2, Cactin, Cadm1, Calb1, Calcb,
Camk4, Cand1, Canx, Car2, Card11, Casc3, Caskin1, Casp2, Cav3, Cbfa2t2, Cbx3, Cby3, Ccdc110, Ccdc152, Ccdc157, Ccdc178, Ccdc182, Ccdc183, Ccdc198, Ccdc38, Ccdc42, Ccdc62, Ccdc88c, Ccna1, Ccnb1ip1,
Ccnd2, Ccne2, Cd209c, Cd248, Cd27, Cd300e, Cd59b, Cd83, Cdan1, Cdc14a, Cdh11, Cdk16, Cdk2, Cdk4, Cdk9, Cdkn1a, Cdkn1b, Cdkn1c, Cdkn2a, Cdkn2c, Cdkn2d, Celsr1, Cenpb, Cep131, Cep250,
Cep63, Cep70, Cep78, Cer1, Ces1c, Ces5a, Cetn1, Cfap119, Cfap157, Cfap43, Cfap44, Cfap65, Cfap69, Cfap91, Cftr, Cga, Cgnl1, Ch25h, Chchd10, Chchd2, Chd7, Chfr, Chmp2b, Chrnb2, Chst8,
Chtf18, Chuk, Cib1, Cib4, Cibar1, Cip2a, CK137956, Cks2, Clasp1, Clca2, Clcn2, Clcnkb, Cldn11, Clec4a2, Clip2, Clpp, Cluh, Cnbd2, Cndp2, Cngb3, Cnot7, Cnpy2, Cntd1, Coa6, Col4a2,
Col9a3, Coro1c, Cpap, Cpeb1, Cpeb4, Creb3, Creb3l4, Crem, Crisp4, Crx, Cry1, Crybb3, Crygn, Csf1, Csf3r, Csnk1g2, Csnk2a2, Cst8, Cst9, Ct55, Ctcfl, Cthrc1, Ctsl, Cul4a, Cxcr2,
Cxcr4, Cyct, Cygb, Cyp11a1, Cyp17a1, Cyp19a1, Cyp26b1, Cyp2b9, Cyren, Cyth4, D1Pas1, Dach2, Dact1, Dazap1, Dazl, Dbndd2, Dcun1d1, Ddhd1, Ddr2, Ddx19b, Ddx25, Ddx4, Dedd, Dennd5b, Dgke,
Dhcr24, Dhh, Disp3, Dkkl1, Dlg1, Dmc1, Dmrt1, Dmrtb1, Dmrtc2, Dmtf1, Dnaaf3, Dnah2, Dnaja1, Dnajc5, Dnase1l3, Dnd1, Dnmt3c, Dnmt3l, Dpf2, Dpy19l1, Dpy19l2, Dpyd, Drc7, Drd2, Drgx,
Dym, Dync1li1, Dynlt2a1, E2f1, E2f5, E2f6, Eaf2, Ebf2, Ecscr, Eda, Edc3, Efcab5, Efemp1, Efnb2, Egfl8, Egr1, Egr4, Ehd1, Ehd4, Eif2s2, Eif2s3y, Eif4enif1, Eif4g3, Elac2, Elmo1,
Elovl2, Emc10, Emd, Emsy, Emx2, Endog, Eno4, Entr1, Epb41l2, Epha4, Epha6, Ephb6, Eppin, Ercc2, Ergic2, Erlin1, Esr1, Esr2, Etv4, Etv5, Ewsr1, Exo1, Extl3, Fa2h, Faap100,
Faap20, Fads1, Fads2, Fah, Faiml, Fam167a, Fam170a, Fam20c, Fam221a, Fam227b, Fam53a, Fanca, Fancb, Fancc, Fancd2, Fance, Fancg, Fanci, Fancl, Fancm, Far1, Fbrsl1, Fbxl3, Fbxo38, Fbxo43,
Fbxo47, Fbxo7, Fbxw18, Fcgbp, Fem1b, Fer, Fgd3, Fgd5, Fgf10, Fgf20, Fgf9, Fgfr2, Fhip1b, Fhl5, Fkbp4, Fkbp6, Fmr1, Fndc3a, Fndc3b, Folr1, Fos, Foxa3, Foxc1, Foxe3, Foxg1,
Foxi1, Foxp3, Foxr1, Fshb, Fshr, Fstl3, Fus, Fut1, Fxr1, Fyn, Gabra5, Gabrg2, Gabrr2, Gadd45g, Gal, Gal3st1, Galnt3, Gamt, Garin1a, Garin1b, Garin2, Gars1, Gas2l1, Gata2, Gata4,
Gatm, Gba2, Gbgt1, Gdap1, Gdf7, Gfi1b, Gga1, Ggnbp1, Ggnbp2, Ggt1, Ghr, Gigyf2, Gipc3, Gja1, Gkap1, Gm14496, Gm15551, Gm17266, Gm38999, Gm5148, Gmnc, Gna15, Gnpat, Gnptab, Gnrh1,
Gnrhr, Golga2, Golga3, Golph3, Gp1bb, Gp2, Gpat2, Gpatch4, Gpbar1, Gpbp1, Gpld1, Gpr155, Gpr160, Gpr65, Gprc5b, Gprc6a, Gpx1, Greb1l, Grin3a, Grtp1, Gstk1, Gt(ROSA)26Sor, Gtf2a1, Gtf2i, Gtsf1,
Guf1, H2ax, H3f4, Hadh, Hcls1, Hdac2, Hdgfl1, Hectd2, Helq, Henmt1, Herc6, Hexa, Hexb, Hfm1, Hhat, Hid1, Hip1, Hivep1, Hmga1, Hmga2, Hmgb2, Hmox1, Hoatz, Hook2, Hormad1,
Hormad2, Hoxa10, Hoxa11, Hoxa13, Hoxb13, Hoxd13, Hprt1, Hsd17b14, Hsd17b3, Hsd17b4, Hsf2, Hsf2bp, Hsf5, Hsp90aa1, Hspa2, Hspa4, Hspbp1, Htr1b, Id3, Ide, Ido1, Ids, Ift56, Ik, Il20rb,
Il21, Il25, Il9, Ing2, Inha, Inhba, Ino80, Inpp5b, Ins2, Insl3, Insl6, Ip6k1, Iqcg, Iqch, Irag1, Irak4, Irx6, Islr, Isx, Itgbl1, Itpr1, Itpripl1, Jade2, Jam3, Jazf1,
Jund, Kansl1l, Kash5, Katna1, Katnal1, Katnal2, Katnb1, Katnip, Kbtbd11, Kcnab3, Kcnh8, Kcnj3, Kcnj6, Kcnk18, Kcnn4, Kctd13, Kctd19, Kdm3a, Kdm4d, Kif13a, Kif16b, Kif18a, Kif6, Kifbp, Kiss1r,
Kit, Kitl, Kl, Klhl1, Klhl10, Klhl6, Klk11, Klrb1, Kmt2e, Knstrn, Kpna2, Kpna6, Krt1, Krt2, Krt26, Krt27, Krt28, Krt32, Krt33b, Krt35, Krt72, Lactb2, Lama2, Lamc1, Lamp1,
Lamp3, Lamtor1, Lancl1, Larp1, Larp6, Lasp1, Lbr, Ldb3, Lep, Lepr, Lgals3, Lgr4, Lhb, Lhcgr, Lhfpl1, Lhfpl2, Lhx1, Lhx3, Lhx5, Lhx9, Lifr, Limk2, Lipe, Lmna, Lmtk2,
Lnpep, Loricrin, Lrat, Lrfn3, Lrguk, Lrit3, Lrp2, Lrp6, Lrrc17, Lrrc8c, Lsm8, Lst1, Lypd6, Lztfl1, Lzts2, M1ap, Mab21l1, Macroh2a2, Mad2l2, Mael, Magt1, Majin, Man2a2, Manba, Map2,
Map3k4, Map3k9, Map7, Marchf6, Mark2, Mark4, Mast4, Mboat7, Mc3r, Mc5r, Mcm8, Mcm9, Mcph1, Mdc1, Me2, Meak7, Mecp2, Mei1, Mei4, Meiob, Meioc, Meiosin, Meis3, Men1, Mettl13,
Mettl5, Mex3b, Mfge8, Mfng, Mfsd1, Mfsd14a, Mfsd2a, Mgat2, Mgat5b, Mical2, Micu3, Mir202, Mkrn2, Mlh1, Mlh3, Mlx, Mmachc, Mmp2, Mmp20, Mns1, Mogat2, Morc1, Morc2a, Morc2b, Mov10l1,
Mpig6b, Mpl, Mplkip, Mrgprb2, Mrnip, Ms4a3, Msh4, Msh5, Msmb, Msto1, Mta1, Mtmr11, Mtmr14, Mvk, Mxi1, Mybl1, Mycbpap, Myo1g, Myoz1, Mzb1, Naa10, Naa50, Nabp1, Nanos2, Nanos3,
Nckap1l, Ncoa1, Ncoa2, Ndc1, Ndrg3, Ndufa13, Nectin2, Nedd4, Nek1, Nell2, Nemp1, Neurl4, Nf1, Nfe2l2, Nhlh2, Nhsl1, Nicol1, Nkapl, Nkd1, Nkx2-1, Nkx3-1, Nlrp9b, Nobox, Nod2, Nog,
Nos1, Nos2, Nos3, Notch3, Npat, Npbwr1, Npc1, Npepps, Nphp1, Nppc, Npr3, Nr0b1, Nr0b2, Nr1h2, Nr2c2, Nr5a1, Nr5a2, Nrtn, Nsun2, Nt5e, Nucb1, Nuggc, Nup210l, Nutm1, Nwd2,
Nxf2, Obp2b, Oca2, Ocln, Odf4, Or1e1c, Or1e21, Or9g4, Orai1, Oscp1, Osr1, Otc, Otx1, Otx2, Ovol1, P2rx1, P2rx2, Pabir2, Pacs1, Pafah1b1, Pafah1b2, Paip2, Pank2, Papolb, Paqr8,
Parl, Parp1, Parp12, Patz1, Pax2, Pax8, Pcgf2, Pck2, Pcnp, Pcnt, Pcsk1, Pcyt1b, Pdcd4, Pdcd6ip, Pdcd7, Pdcl2, Pde11a, Pdgfa, Pdgfc, Pdgfra, Pdgfrb, Pdik1l, Pdk1, Pdk2, Pdp1,
Pdpk1, Pdxdc1, Pebp1, Peg3, Peli3, Penk, Pepd, Per2, Pex7, Pfdn5, Pfkm, Pgap6, Pgbd1, Pgc, Phactr1, Phf13, Phf19, Phrf1, Pi16, Pias2, Pick1, Pign, Pik3cb, Pin1, Pip,
Pitx2, Piwil1, Piwil2, Piwil4, Pla2g2f, Pla2g3, Pla2g5, Plag1, Plat, Plau, Plcb1, Pld6, Pldi, Plekha1, Plekha5, Plekha8, Plk4, Pllp, Plpp6, Plppr5, Pltp, Plxna4, Pms2, Pnldc1, Poc1a,
Poc5, Pofut2, Pold3, Pole2, Polg, Porcn, Pot1a, Pot1b, Ppfibp2, Ppm1d, Ppp1cc, Ppp2r1b, Ppt2, Pramel1, Pramel12, Pramel13, Prdm1, Prdm5, Prdm8, Prdm9, Prdx4, Prkab1, Prkcq, Prl, Prl3c1,
Prlr, Prokr2, Proser2, Prr19, Prrg4, Prss33, Prss35, Prss47, Prss48, Prss50, Prss55, Psap, Psen2, Psip1, Psma8, Psmb11, Psmc3ip, Pstpip2, Ptch1, Ptdss2, Pten, Ptgis, Pth2, Ptp4a2, Pttg1,
Pum1, Pum2, Qrich2, R3hdm1, Rab11fip2, Rab18, Rabgap1, Rabl2, Rac1, Rad18, Rad21l, Rad23b, Rad50, Rad51ap2, Rad51c, Ranbp17, Ranbp2, Ranbp9, Rapgef5, Rapgef6, Rara, Rarg, Rassf8, Rbm10, Rbm22,
Rbm46, Rbm5, Rbmxl2, Rbp1, Rbp4, Rec114, Rec8, Redic1, Reg3b, Ret, Rfk, Rfwd3, Rfx2, Rgcc, Rhag, Rhcg, Rhobtb3, Rhox13, Rimklb, Rln1, Rnd2, Rnf138, Rnf148, Rnf168, Rnf17,
Rnf212, Rnf216, Rnf4, Rnf8, Ror2, Ros1, Rpap3, Rpe, Rpgrip1l, Rpl10l, Rpl12, Rpl31, Rpl39l, Rsbn1, Rspo1, Rtn4rl2, Rxfp1, Rxfp2, Rxrb, S100a1, Sacm1l, Safb, Safb2, Sall3, Sbf1,
Sbspon, Scai, Scaper, Scara5, Scart2, Scel, Scg5, Scmh1, Scml2, Scrib, Scyl1, Selenop, Selenot, Septin12, Serpina5, Serpinb3d, Serpinc1, Serpine2, Serpinf1, Setd3, Setx, Sfrp1, Sgms1, Sgo2a, Sgpl1,
Sgta, Sh2b1, Sh2d3c, Sh3pxd2a, Shcbp1l, Shfl, Shh, Shisa6, Shoc1, Siah1a, Siglech, Sinhcaf, Sirt1, Six5, Six6, Skp2, Slc10a1, Slc12a2, Slc14a1, Slc14a2, Slc19a1, Slc19a2, Slc22a21, Slc22a5, Slc25a18,
Slc25a3, Slc25a31, Slc26a4, Slc29a3, Slc2a5, Slc37a2, Slc4a2, Slc6a14, Slc9a3, Slco4c1, Slitrk1, Slitrk2, Slx4, Smad1, Smap2, Smc1b, Smpd3, Sms, Smyd4, Snai2, Snd1, Snord50a, Snord50b, Snrpe, Socs7,
Sohlh1, Sohlh2, Sorl1, Sox14, Sox2, Sox3, Sox30, Sox8, Sp4, Spag11a, Spag16, Spag17, Spag4, Spast, Spata16, Spata2, Spata20, Spata22, Spata31f3, Spata6, Spdya, Spidr, Spink2, Spmap2, Spmip7,
Spo11, Spocd1, Sppl2c, Spred1, Sptbn1, Spx, Srd5a2, Srr, Ssbp2, Ssmem1, Ssr1, Ssu2, Stag1, Stag3, Star, Stat5a, Stc2, Stk10, Stk35, Stoml1, Strbp, Strip2, Stub1, Stx2, Sult1a1,
Sult1e1, Sun1, Sun3, Sun5, Swsap1, Syce1, Syce2, Syce3, Sycp1, Sycp2, Sycp3, Tacr3, Tacstd2, Taf4b, Taf7l, Tafazzin, Tas1r1, Tas2r139, Tasp1, Tbc1d20, Tbc1d4, Tbpl1, Tceanc2, Tcf21, Tcf25,
Tcfl5, Tdrd1, Tdrd12, Tdrd5, Tdrd6, Tdrd7, Tdrd9, Tdrkh, Tdrp, Teddm1a, Tent4a, Tent5d, Terb2, Terc, Tert, Tesmin, Tex14, Tex15, Tex19.1, Tex46, Tgds, Tgfa, Tgfb2, Tgfb3, Thap4,
Thbs2, Thop1, Thumpd1, Tial1, Timm13, Timp1, Tinf2, Tk1, Tkt, Tle3, Tmc7, Tmed10, Tmem106b, Tmem119, Tmem174, Tmem175, Tmem184b, Tmem203, Tmem209, Tmem237, Tmem240, Tmem248, Tmem278, Tmem45a, Tmem74,
Tmem86a, Tmem8b, Tmem97, Tmf1, Tmprss11a, Tmprss2, Tnf, Tnfrsf11b, Tnfsf8, Top2a, Top6bl, Topaz1, Tph2, Tpst2, Traf6, Trappc1, Trappc2l, Trex1, Trim13, Trim37, Trim41, Trim9, Trip13, Trp53, Trp53inp2,
Trp63, Trpv6, Tsc22d3, Tsga8, Tsn, Tspan12, Tspan15, Tspan32, Tspyl5, Tssk3, Tst, Tsx, Tubb4b, Tulp4, Tusc2, Twist2, Txlna, Txndc5, Tyk2, Tyr, Tyro3, Uaca, Ubb, Ubd, Ube2b,
Ube2j2, Ube2n, Ube2w, Ube3a, Ubl4b, Ubqln4, Ubr2, Ubtf, Ulk3, Unc13b, Upf3a, Upk1a, Uqcrh, Usp1, Usp11, Usp17lc, Usp2, Usp26, Usp42, Utp14b, Uts2b, Vamp4, Vdac3, Vdr, Vgf,
Vip, Vipr2, Vnn3, Vps13b, Vps54, Vrk1, Vti1a, Wdr11, Wdr48, Wdr62, Wdr77, Wfdc15a, Wfs1, Whrn, Wnt11, Wnt5a, Wnt9b, Wrnip1, Wt1, Wwox, Wwtr1, Xk, Xkr8, Xpa, Xpo4,
Xrcc5, Ybx2, Ybx3, Ythdc2, Ythdf2, Zbtb16, Zbtb46, Zc2hc1c, Zc3h14, Zc3h4, Zc3hc1, Zcchc8, Zcwpw1, Zdhhc14, Zdhhc19, Zfand6, Zfhx2, Zfp106, Zfp110, Zfp148, Zfp236, Zfp296, Zfp384, Zfp398, Zfp42,
Zfp469, Zfp474, Zfp541, Zfp558, Zfp628, Zfp644, Zfp746, Zglp1, Zmym2, Zmym3, Zmynd11, Zpbp, Zswim7
